# peptide-lysine-N-acetyltransferase activity (GO:0061733)

Organism: Homo sapiens
Source: miEAA, GO Annotations indirect mature

microRNAs (213):
hsa-let-7b-5p, hsa-let-7e-5p, hsa-miR-1-3p, hsa-miR-100-5p, hsa-miR-106b-5p, hsa-miR-1228-3p, hsa-miR-1236-3p, hsa-miR-1238-5p, hsa-miR-124-3p, hsa-miR-1245a, hsa-miR-1247-3p, hsa-miR-1251-5p, hsa-miR-1252-3p, hsa-miR-125b-5p, hsa-miR-1264, hsa-miR-127-5p, hsa-miR-1273h-5p, hsa-miR-128-3p, hsa-miR-129-5p, hsa-miR-1294, hsa-miR-1296-3p, hsa-miR-1297, hsa-miR-1301-3p, hsa-miR-1305, hsa-miR-130b-5p,
hsa-miR-134-5p, hsa-miR-140-5p, hsa-miR-142-3p, hsa-miR-143-5p, hsa-miR-149-3p, hsa-miR-149-5p, hsa-miR-150-5p, hsa-miR-17-5p, hsa-miR-181a-5p, hsa-miR-181b-5p, hsa-miR-181d-5p, hsa-miR-182-5p, hsa-miR-183-5p, hsa-miR-192-5p, hsa-miR-193b-3p, hsa-miR-194-5p, hsa-miR-19a-3p, hsa-miR-19b-3p, hsa-miR-200b-3p, hsa-miR-200c-3p, hsa-miR-210-3p, hsa-miR-215-5p, hsa-miR-216a-5p, hsa-miR-216b-5p, hsa-miR-218-5p,
hsa-miR-219a-1-3p, hsa-miR-223-5p, hsa-miR-23b-3p, hsa-miR-24-3p, hsa-miR-25-3p, hsa-miR-2681-5p, hsa-miR-26a-5p, hsa-miR-26b-5p, hsa-miR-302c-5p, hsa-miR-3065-3p, hsa-miR-30a-3p, hsa-miR-30b-3p, hsa-miR-30c-1-3p, hsa-miR-30c-2-3p, hsa-miR-30c-5p, hsa-miR-3118, hsa-miR-3122, hsa-miR-3136-5p, hsa-miR-3143, hsa-miR-3173-3p, hsa-miR-3183, hsa-miR-3190-5p, hsa-miR-32-5p, hsa-miR-324-3p, hsa-miR-325,
hsa-miR-328-5p, hsa-miR-331-3p, hsa-miR-335-5p, hsa-miR-338-5p, hsa-miR-33a-3p, hsa-miR-33b-3p, hsa-miR-340-5p, hsa-miR-342-3p, hsa-miR-3613-3p, hsa-miR-3616-5p, hsa-miR-3646, hsa-miR-3659, hsa-miR-3662, hsa-miR-3671, hsa-miR-3689a-3p, hsa-miR-3689b-3p, hsa-miR-3689c, hsa-miR-3689d, hsa-miR-371a-3p, hsa-miR-371b-3p, hsa-miR-374a-5p, hsa-miR-377-5p, hsa-miR-383-3p, hsa-miR-3913-5p, hsa-miR-3926,
hsa-miR-4264, hsa-miR-4268, hsa-miR-4284, hsa-miR-429, hsa-miR-4311, hsa-miR-4328, hsa-miR-4428, hsa-miR-4433a-3p, hsa-miR-4433b-3p, hsa-miR-4439, hsa-miR-4447, hsa-miR-4465, hsa-miR-4472, hsa-miR-4481, hsa-miR-450a-1-3p, hsa-miR-4513, hsa-miR-4517, hsa-miR-455-3p, hsa-miR-4635, hsa-miR-4641, hsa-miR-4652-3p, hsa-miR-4658, hsa-miR-4662a-3p, hsa-miR-4684-5p, hsa-miR-4723-3p,
hsa-miR-4728-5p, hsa-miR-4745-5p, hsa-miR-4758-5p, hsa-miR-4765, hsa-miR-4778-5p, hsa-miR-4795-5p, hsa-miR-4797-3p, hsa-miR-498-5p, hsa-miR-515-3p, hsa-miR-517-5p, hsa-miR-5193, hsa-miR-519e-3p, hsa-miR-539-5p, hsa-miR-543, hsa-miR-548p, hsa-miR-548s, hsa-miR-555, hsa-miR-5579-3p, hsa-miR-5586-3p, hsa-miR-5680, hsa-miR-5681b, hsa-miR-5693, hsa-miR-570-3p, hsa-miR-571, hsa-miR-573,
hsa-miR-574-3p, hsa-miR-574-5p, hsa-miR-590-3p, hsa-miR-595, hsa-miR-601, hsa-miR-607, hsa-miR-6086, hsa-miR-6134, hsa-miR-615-3p, hsa-miR-627-5p, hsa-miR-628-3p, hsa-miR-6499-3p, hsa-miR-6507-3p, hsa-miR-6512-5p, hsa-miR-6513-5p, hsa-miR-6516-5p, hsa-miR-660-3p, hsa-miR-6729-3p, hsa-miR-6755-5p, hsa-miR-6769b-3p, hsa-miR-6779-5p, hsa-miR-6780a-5p, hsa-miR-6785-5p, hsa-miR-6787-3p, hsa-miR-6788-5p,
hsa-miR-6790-5p, hsa-miR-6795-5p, hsa-miR-6799-5p, hsa-miR-6807-5p, hsa-miR-6818-5p, hsa-miR-6831-3p, hsa-miR-6835-5p, hsa-miR-6841-5p, hsa-miR-6849-3p, hsa-miR-6851-5p, hsa-miR-6855-3p, hsa-miR-6857-3p, hsa-miR-6867-5p, hsa-miR-6880-5p, hsa-miR-6883-5p, hsa-miR-6885-3p, hsa-miR-6885-5p, hsa-miR-6887-5p, hsa-miR-6891-5p, hsa-miR-6894-5p, hsa-miR-7106-5p, hsa-miR-7109-5p, hsa-miR-766-3p, hsa-miR-769-5p, hsa-miR-7847-3p,
hsa-miR-7977, hsa-miR-802, hsa-miR-8079, hsa-miR-8088, hsa-miR-887-5p, hsa-miR-9-5p, hsa-miR-924, hsa-miR-92a-3p, hsa-miR-92b-3p, hsa-miR-93-5p, hsa-miR-935, hsa-miR-942-5p, hsa-miR-943
